# hepatic angiomyolipoma

Organism: Rattus norvegicus
Source: Rat Genome Database disease ontology annotations
Evidence codes: IAGP association of genotype and phenotype

Genes annotated directly (1):
- Tsc2 (TSC complex subunit 2): IAGP PMID:22251200; IAGP PMID:29512829

Identifier: DOID:3317
Parent terms: is a angiomyolipoma; is a liver benign neoplasm
